Organism: Mus musculus
Source: Mouse Genome Informatics, Mammalian Phenotype annotations of single-gene genotypes

Genes whose perturbation gives this phenotype (5):
- Bey (bulgy-eye): Bey/Bey<+> PMID:9626498
- Gli3 (GLI-Kruppel family member GLI3): Gli3<Xt-J>/Gli3<Xt-J> PMID:20570969
- Hdac4 (histone deacetylase 4): Hdac4<tm1Eno>/Hdac4<tm1Eno> PMID:15537544
- Tgfbr1 (transforming growth factor, beta receptor I): Tgfbr1<tm1.1Hcd>/Tgfbr1<+> PMID:24355923
- Twist1 (twist basic helix-loop-helix transcription factor 1): Twist1<Ska10>/Twist1<+> PMID:15030764

Phenotype: premature lambdoid suture closure
early closure of the lambdoid suture of the skull
Identifier: MP:0030356
Synonyms: early fusion of lambdoid sutures; lambdoid craniosynostosis; lambdoid suture craniosynostosis; lambdoid suture synostosis; lambdoid synostosis; lambdoidal craniosynostosis
Parent terms: is a premature cranial suture closure
